MOLP-8
Homo sapiens, Harmonizome dataset COSMIC Cell Line Gene Mutation Profiles

cell line derived from haematopoietic_and_lymphoid_tissue (Cancer Cell Line Encyclopedia)

Set type: cell line
Association: gene-cell line associations by mutation of gene in cell line
Measurement: gene mutation by data aggregation

Genes (742):
PIGU, HTT, VWF, CTNNA2, SLC26A8, BHMT, UPP2, OR8J1, ATN1, FSCB, TMED6, RIMBP2, ABTB3, CUL4A, BCL9L, CCDC7, SH3TC2, OR4K15, SLC26A6, CFI, GTF3C5, MYSM1, ADHFE1, POLRMT, PHC1,
CXCL8, KRABD3, KTN1, NDUFAF2, KIFC1, BMP2K, ZAP70, XIRP2, FGA, DCAF16, CD22, APCDD1, COG2, FOCAD, FRYL, PRKCA, A4GALT, ENPEP, YPEL4, PCDHB7, ENPP7, KANK3, ZNF598, CUL2, RAC1,
DMRTA1, ZNF462, DPYS, DDX12P, OR51G1, METAP1, BMPR1A, ZNF841, LOC81691, RASD2, PCDHAC1, CDC42BPA, P2RX3, ARHGEF5, TRIOBP, KIF14, FERMT1, LDHD, KRAS, EP300, PPP1R15B, CEP162, NR1I2, ANKFN1, ELAPOR1,
PUM2, KIF18B, TMPRSS6, RTCA, ARHGAP42, ACAN, OR5AP2, TBCD, ASH1L, HDAC9, SPATA31B1P, KNTC1, TMC7, USP2, OR6C75, TRIP10, PCDHA7, CD248, COL28A1, CPQ, PTEN, MUC5AC, ALPG, GNAS, TXNL1,
EXOC3L1, TUBGCP4, RAI1, TRAIP, INSM1, UBE2R2, ZNF454, SPATA31D4, TBCK, AZI2, EVX2, ZCCHC4, TNN, GPHRA, SLC14A2, DSC3, ZFP64, HIC2, SCAMP4, DMXL2, AACS, MYC, AHNAK, LARGE2, PLEKHH1,
SIGLEC1, ADH7, IGDCC4, DDR1, MEGF8, LRRC23, DSC2, STEAP2, DCHS1, COL7A1, FBXW8, BARX2, RCVRN, KRT3, HOXA2, GOLGA2, FLRT2, PHKB, ARHGAP44, PIK3C2A, ZNF852, SEH1L, UNC93B6, MMP9, PRKAA2,
CSMD1, STEAP3, FBN2, RAD1, GRIN2C, ETV4, MRPL13, ZFHX2, OAT, EXOSC4, GLS, PCDH17, OR13F1, ZCCHC7, WARS2, F5, HYAL4, BRD1, KIF1A, TTF1, FSTL4, STK3, H1-3, NWD2, CHTF18,
CENPF, EXOSC9, TRIM69, SPPL2C, TYMP, PDZK1, IRAK2, RBBP7, PTGFR, NSUN5, OR52I2, RASGEF1C, SEMA7A, CELSR1, HIP1, CDK17, RIOX2, TGM3, FCHO2, PNISR, PCDHA2, USP20, BMX, CHRNA1, LMNA,
PRKX, GRID2, ZNF232, RBBP6, SAFB2, SPATA31D1, TMEM78, NINJ2, SEMA4D, MAPK8IP2, MFSD1, ZNF552, MYEOV, ABLIM3, FBXW12, MYH2, CARD6, LAIR2, SLC25A25, ADAMTSL1, OR10J1, ITGAD, AK9, POMT2, ABCB5,
ACSM2B, SCYL1, CIC, LMF2, GUF1, PARD3B, ANK3, NCOA3, CSMD2, CSTF2T, ARHGAP27, BRPF3, PTCHD3, TTC29, OBSL1, PCDHA8, BST2, HR, AHI1, ALOX15, PROKR2, PAICS, CEP128, SLC44A2, SPG11,
PCDHA4, MGAT4B, SH3BGR, NPAS4, LRP1, MPEG1, LRPPRC, HOOK1, ZNF536, ROR2, SFI1, BCKDHA, GSTZ1, COL24A1, SH3YL1, CCDC80, NTM, RMND1, NRDC, TENT5C, PCDHGB1, ABCF3, SCAF11, RHBDD1, ARL1,
BTG4, SLC25A48, DIRAS3, ENTREP3, ELANE, KAT2A, DOCK10, B3GALNT2, PIK3C2B, DNAH1, NSMAF, CLDN9, DDX60L, SYNE2, FREM2, CA12, UACA, ZBTB44, NPRL2, PLA2G4A, MUC4, ADGRA3, DDX41, JADE1, COG1,
TSHZ3, MGA, CERK, SNTG2, WASHC5, CELF5, RIPK2, SRSF2, NSG2, CCND1, MEX3B, PCF11, SLC5A2, NUFIP2, IGHV1OR21-1, KMT2C, DIP2C, CAPN14, OXSM, XKR3, LILRB5, USH2A, CDH23, PCDH7, PADI1,
DCC, ADAM23, TTC6, SMG5, ZNF532, MAP10, MIB2, OSBPL3, FYB1, EPHX2, CCDC102A, PCDHA12, CPA6, TNPO3, SEC11A, PRKAG1, CEP68, CORO1A, VSTM1, ARHGAP26, FANCI, ABCC9, AP2A2, DCBLD1, CRB2,
YTHDC1, SEC14L6, ANKRD36, CNTN1, CACNA1C, ALG13, KLHDC1, MTA3, PYROXD1, TSKS, LRP4, TNXB, DST, ZBTB45, DIP2B, XIRP1, RFTN1, UBAP2L, GPR78, CLCN7, ERO1B, TEX10, STK4, CEP295, ITIH3,
DNAJC18, TRIM66, RARA, TMEM42, ABCC1, RP1, GOLGB1, MROH2B, PDILT, RAD50, UBN1, SCAP, HCAR1, ANKFY1, PIK3CG, TIMM9, ITGA11, TAT, LPCAT4, MT1H, OASL, GRIN2B, ITPRIP, POU2F1, KIDINS220,
TCERG1L, COL4A2, CD33, ENO3, FITM1, PTPA, ZNF560, PRX, AFAP1L2, TRPC1, SEL1L3, PRG4, AVIL, FBXW10B, KIAA1217, PROX2, CCDC87, CEACAM3, GAS2L1, MIS18BP1, PCDHGA9, GRK4, MYO10, FXYD4, GASK1B,
CREB3L4, GCAT, B3GNT5, DHCR24, DPPA4, CUBN, ZKSCAN2, EXPH5, WWTR1, FZD7, TMOD4, SLC12A6, CLECL1, GABRD, WDFY4, PSG1, KLF6, PLA2G15, USP46, TSPAN2, ATRN, F11, BFAR, SERPINA9, CLSTN1,
TMPRSS11E, PPID, IL17C, VPS18, CPT1A, ZNF362, PPM1D, HIPK1, SH3TC1, SLCO6A1, GPR50, CAPN8, CCDC86, SENP5, MAPDA, SMCR8, TMEM82, DOCK1, NET1, SPTA1, CFAP44, PCDHA13, TGFBI, NDP, UBQLN4,
ABCC4, ADAM12, APOBEC3H, ZNF678, RHOBTB1, ASPM, PCDHA3, CELF4, PALLD, TBK1, ASIC3, PGM5, KMT2A, ANKMY2, PLBD2, GCC1, PCDHB2, FGG, ADH4, TNRC6A, ZNF648, WASF3, DAB1, PCDHAC2, LCT,
DPP6, ZNF479, DPY19L4, STON2, TBCE, ERI2, TULP1, PCNX3, SCG2, EIF5B, MAP3K6, BDKRB1, PCDHA11, OR5B21, KIF27, CROCC, TRPM5, PIGS, FAM81B, OR5H15, SLC4A7, CPZ, PSORS1C1, H2BC14, LILRB2,
ANKRD36C, RORB, KIF26A, COL12A1, DISP1, RIMKLA, KLHL32, CDK5RAP1, EDEM3, CLIP2, PCDHA6, CES5A, ZNF257, PTPRS, CLTCL1, TNC, KLF15, ZFC3H1, KASH5, HABP2, DLEC1, LTN1, TNFRSF13B, ZNF117, B3GALT4,
DMXL1, ZCCHC14, RELN, DNAH17, DHDH, ZNF208, PCDHA10, AQP4, ARHGAP40, TPK1, ATXN1, PABPC1L, UBOX5, ZSWIM4, TBC1D8B, MAP1S, PCDHA9, RNF213, SFMBT2, TAAR6, CNTN2, PPIE, CACNA2D1, LRRIQ1, THOC5,
PCDHGA10, PNLDC1, BAZ2A, HNRNPA3, ANKRD26, TUBGCP2, SCAF4, FRG2C, MAN2B2, ZNF687, LTB4R2, UBR1, KCNC4, SLC25A34, SPON1, WNT2B, CFTR, DYNC1H1, KCNA4, H2AC12, PARL, TERF2IP, GGT1, CADM1, NEB,
OLFML2A, CCNT2, FFAR2, PCDHA1, FAM86B1, TSLIG3A, NRAS, HVCN1, ADGRB3, SLC60A1, BLTP1, IPO8, HCCS, ZNFX1, ZNF749, SNRNP200, HMGCS2, ZFPM1, CTNND1, DCAF11, TRIM28, PCDHA5, ANAPC5, MUC5B, SMC4,
PODN, CHI3L1, FTSJ3, FMN2, ACTR10, TTN, FAH, GTF3C1, NUP37, NELL1, LAMA2, ZC3H13, PLA2G4E, LTB, WDR72, KRT2, OBSCN, FAM131B, MAP2K1, MSH5, ZDHHC18, ZNF33B, ENTREP1, FOXP1, SIK1,
LOXL2, NETO1, IGF1R, ZNF91, ULK4, AHNAK2, MLH3, CPED1, SLC27A1, TBX20, MASP1, UBR4, CSNK1G2, SORCS2, FUT3, ZFAT, NEK11, PDE4DIP, JPH3, GPN2, FLNB, TASP1, CHD7, SCYL2, CLCA2,
FAT4, PIWIL3, IGSF3, TTC3, FRMPD2, NPAS3, SLC44A5, CCDC22, MAML2, ABCA6, MUC17, SHISAL1, PRKDC, WHRN, KERA, N4BP2, VPS13C, SOX13, SHROOM3, EML5, CNTNAP2, TSC1, DRC12, TMEM143, EGR1,
PIKFYVE, SAC3D1, NUDC, ADGRL3, OR4A5, GDAP2, ABL2, PPWD1, ZNF586, OR51M1, LILRA4, CRYBA4, CEP290, SLC44A1, CCDC102B, HARS1, NVL, LILRA2, TBC1D9, JAG1, POLR1F, TRMT2A, ICE2, KIRREL1, PTPRZ1,
KRT75, UPF1, PRPF40A, GABRR1, PELI3, ATIC, RECK, CAMTA1, CYP2A7, KCTD10, CADPS2, NAT2, HELZ, E2F3, SIGLEC9, GBF1, UGT2B28
